GO term: phenylpyruvate tautomerase activity
Species: Macaca mulatta
Database: Gene Ontology annotations
Description: Catalysis of the reaction: keto-phenylpyruvate = enol-phenylpyruvate.
Identifier: GO:0050178
Synonyms: phenylpyruvate keto--enol tautomerase activity; phenylpyruvate keto-enol-isomerase activity; phenylpyruvic keto--enol isomerase activity
Parent terms: is a intramolecular oxidoreductase activity, interconverting keto- and enol-groups
Aspect: molecular function
Evidence codes: IBA biological aspect of ancestor; IEA electronic annotation; ISS sequence or structural similarity

Genes annotated directly (3):
- A0A1D5QVF7: enables, IBA
- DDT (D-dopachrome tautomerase): enables, IBA
- MIF (macrophage migration inhibitory factor): enables, IEA; IBA; ISS
